Organism: Homo sapiens
Source: Enrichr library Rummagene kinases
Set type: gene sets mined from supplementary tables of open-access papers
Resource: https://rummagene.com/

Genes (18):
SMAD2, LEFTY2, RBL2, RBBP5, TGFB3, RRAS2, TGFB2, RBL1, SQSTM1, TGFBR1, RELA, SERPINE1, SLC25A4, RBBP4, SIRT1, SMAD3, SMAD4, TGFBR2

Set: PMC7425605-12964 2020 624 MOESM3 ESM.docx-0-RAF1 RAF1
Study: PMC7425605
